Developmental Delay with Hypotonia, Myopathy, and Brain Abnormalities
Homo sapiens, Rat Genome Database disease ontology annotations

An autosomal recessive disorder characterized by global developmental delay and muscle weakness apparent in infancy. Caused by homozygous mutation in the GOLGA2 gene on chromosome 9q34.

Identifier: DOID:9002066
Synonyms: DEDHMB; GOLGA2-RELATED CONDITION
Parent terms: is a myopathy; is a Muscle Hypotonia; is a Developmental Disabilities
Evidence codes: IAGP association of genotype and phenotype

Genes annotated directly (1):
- GOLGA2 (golgin A2): IAGP from ClinVar; IAGP from OMIM; IAGP from ClinVar PMID:25741868
